# plasminogen activation

Organism: Homo sapiens
Source: Harmonizome dataset GO Biological Process Annotations 2025
Set type: biological process
Association: gene-biological process associations from curated gene annotations
Measurement: association by literature curation

The process in which inactive plasminogen is processed to active plasmin. This process includes cleavage at an internal Arg-Val site to form an N-terminal A-chain and C-terminal B-chain held together by a disulfide bond, and can include further proteolytic cleavage events to remove the preactivation peptide. (Gene Ontology, GO_0031639)

Genes (9):
- PGK1 (phosphoglycerate kinase 1)
- KLKB1 (kallikrein B1)
- FGA (fibrinogen alpha chain)
- ZNF160 (zinc finger protein 160)
- PLAU (plasminogen activator, urokinase)
- FGG (fibrinogen gamma chain)
- APOH (apolipoprotein H)
- FGB (fibrinogen beta chain)
- PLAT (plasminogen activator, tissue type)

Link: http://amigo.geneontology.org/amigo/term/GO:0031639
